Organism: Mus musculus
Source: miEAA, miRTarBase mature

microRNAs (25):
mmu-miR-149-5p, mmu-miR-1b-5p, mmu-miR-223-3p, mmu-miR-297a-5p, mmu-miR-297b-3p, mmu-miR-297b-5p, mmu-miR-297c-5p, mmu-miR-30e-5p, mmu-miR-329-3p, mmu-miR-362-3p, mmu-miR-466a-3p, mmu-miR-466b-3p, mmu-miR-466c-3p, mmu-miR-466d-3p, mmu-miR-466e-3p, mmu-miR-466f-3p, mmu-miR-466i-3p, mmu-miR-466m-3p, mmu-miR-466n-3p, mmu-miR-466o-3p, mmu-miR-466p-3p, mmu-miR-467f, mmu-miR-467g, mmu-miR-541-5p, mmu-miR-669m-3p

microRNA set: Zbtb39
